Organism: Saccharomyces cerevisiae S288C
Source: Gene Ontology annotations
Aspect: biological process
Evidence codes: IBA biological aspect of ancestor; IDA direct assay; IEA electronic annotation; IGI genetic interaction; IMP mutant phenotype

Genes annotated directly (12):
- DOG1 (2-deoxyglucose-6-phosphatase): involved in, IDA PMID:8553694
- DOG2 (2-deoxyglucose-6-phosphatase): involved in, IDA PMID:8553694
- FBP26 (fructose-2,6-bisphosphatase): involved in, IMP PMID:1322693
- GLK1 (glucokinase): involved in, IMP PMID:6300872; IBA
- HXK1 (hexokinase 1): involved in, IMP PMID:6300872; IBA
- HXK2 (hexokinase 2): involved in, IMP PMID:6300872; IBA
- RGT1 (Rgt1p): involved in, IGI with GRR1 PMID:8013905
- STD1 (Std1p): involved in, IMP PMID:10373505
- TDH1 (glyceraldehyde-3-phosphate dehydrogenase (phosphorylating) TDH1): involved in, IEA
- TDH2 (glyceraldehyde-3-phosphate dehydrogenase (phosphorylating) TDH2): involved in, IEA
- TDH3 (glyceraldehyde-3-phosphate dehydrogenase (phosphorylating) TDH3): involved in, IEA
- ZWF1 (glucose-6-phosphate dehydrogenase): involved in, IEA; IBA

Genes annotated directly: involved in, IBA (4):
- EMI2 (putative glucokinase)
- NGK1 (hexokinase)
- YHR210C (aldose 1-epimerase superfamily protein)
- YNR071C (aldose 1-epimerase superfamily protein)

Further genes annotated to more specific terms (32):
PDC5, SDL1, ADH4, ALD4, ENO1, ALD5, GPM3, GPM1, ALD6, ADH5, PGK1, ALD2, MAE1, PYK2, TPI1, CDC19, MDH2, PDC1, ADH2, ENO2, ADH3, PCK1, PFK1, ADH1, GPM2,
PGI1, PYC1, PFK2, FBP1, PDC6, FBA1, PYC2

GO term: glucose metabolic process
The chemical reactions and pathways involving glucose, the aldohexose gluco-hexose. D-glucose is dextrorotatory and is sometimes known as dextrose; it is an important source of energy for living organisms and is found free as well as combined in homo- and hetero-oligosaccharides and polysaccharides.
Identifier: GO:0006006
Synonyms: cellular glucose metabolic process; glucose metabolism
Parent terms: is a hexose metabolic process
Child terms with annotated genes: glucose catabolic process (32); gluconeogenesis (17)
